Organism: Mus musculus
Source: miEAA, GO Annotations indirect mature

microRNAs (2):
- mmu-miR-34b-5p
- mmu-miR-30b-3p

microRNA set: regulation of necrotic cell death (GO:0010939)
